# microtubule cytoskeleton organization involved in mitosis (GO:1902850)

Organism: Caenorhabditis elegans
Source: WormEnrichr library Coexpression Predicted GO Biological Process 2018
Set type: genes predicted for the term from their co-expression with genes already linked to it

Genes (68):
- act-2 (Actin-2)
- ani-1 (Anillin-like protein 1)
- ari-1.4 (Ariadne domain-containing protein;RBR-type E3 ubiquitin transferase)
- cdc-25.1 (M-phase inducer phosphatase cdc-25.1)
- cdk-1 (Cyclin-dependent kinase 1)
- ced-3 (Cell death protein 3 subunit p17)
- cpb-3 (Cytoplasmic polyadenylation element-binding protein 3)
- cyk-4 (Rac GTPase-activating protein 1)
- drp-1 (Dynamin-1-like protein drp-1)
- dscc-1 (Sister chromatid cohesion protein DCC1)
- dsh-2 (DiSHevelled related)
- efl-1 (E2F/DP family winged-helix DNA-binding domain-containing protein)
- ergo-1 (Piwi domain-containing protein;Piwi-like protein ergo-1)
- gld-3 (Defective in germ line development protein 3)
- glp-1 (glp-1/Notch intracellular domain)
- hcp-1 (HoloCentric chromosome binding Protein)
- him-17 (High Incidence of Males (increased X chromosome loss))
- hira-1 (Protein HIRA;Protein HIRA-like C-terminal domain-containing protein)
- hsr-9 (Protein hsr-9)
- icp-1 (Inner centromere protein ARK-binding domain-containing protein)
- ifet-1 (Translational repressor ifet-1)
- imb-2 (Importin N-terminal domain-containing protein)
- isw-1 (Chromatin-remodeling complex ATPase chain isw-1)
- K12D12.5 (RNase H domain-containing protein)
- lag-1 (Suppressor of hairless protein homolog)
- lem-4 (Ankyrin repeat and LEM domain-containing protein 2 homolog)
- let-99 (Protein let-99)
- lex-1 (Tat-binding homolog 7)
- lin-54 (CRC domain-containing protein;Protein lin-54)
- mcm-10 (Protein MCM10 homolog)
- mcm-4 (DNA replication licensing factor mcm-4)
- mcm-7 (DNA replication licensing factor MCM7)
- meg-1 (Protein meg-1)
- meg-2 (Protein meg-2)
- meg-4 (J domain-containing protein)
- mei-1 (Meiotic spindle formation protein mei-1)
- mes-4 (Histone-lysine N-methyltransferase mes-4)
- mex-1 (C3H1-type domain-containing protein)
- mex-5 (Zinc finger protein mex-5)
- mre-11 (Double-strand break repair protein mre-11)
- nasp-2 (Tetratricopeptide SHNi-TPR domain-containing protein)
- nop-1 (Pseudocleavage protein nop-1)
- npp-10 (Nuclear pore complex protein Nup98)
- npp-8 (Nucleoporin Nup133/Nup155-like C-terminal domain-containing protein;Nucleoporin Nup133/Nup155-like N-terminal domain-containing protein;Nucleoporin_N domain-containing protein)
- orc-1 (Origin recognition complex subunit 1)
- pash-1 (DRBM domain-containing protein)
- pcn-1 (Proliferating cell nuclear antigen)
- pig-1 (Maternal embryonic leucine zipper kinase)
- plk-1 (Serine/threonine-protein kinase plk-1)
- pold-1 (DNA polymerase delta catalytic subunit)
- pole-1 (DNA polymerase epsilon catalytic subunit)
- rad-51 (DNA repair protein RAD51 homolog)
- rcor-1 (REST corepressor rcor-1)
- rga-3 (Rho-GAP domain-containing protein)
- rnr-1 (Ribonucleoside-diphosphate reductase large subunit)
- samp-1 (Transmembrane protein 201 homolog)
- scc-1 (Sister chromatid cohesion protein 1)
- spd-2 (Spindle-defective protein 2)
- sun-1 (Sun domain-containing protein 1)
- sup-17 (Disintegrin and metalloproteinase domain-containing protein 10 homolog)
- T19H12.2 (Acidic leucine-rich nuclear phosphoprotein 32-related protein 2)
- tbp-1 (TATA-box-binding protein)
- tim-1 (Protein timeless homolog)
- ulp-2 (Ubiquitin-like protease 2;Ubiquitin-like protease family profile domain-containing protein)
- usip-1 (U6 snRNA-specific terminal uridylyltransferase)
- wee-1.3 (Membrane-associated tyrosine- and threonine-specific cdc2-inhibitory kinase wee-1.3)
- zen-4 (Kinesin-like protein)
- zyg-12 (Zygote defective protein 12)
